Transcription factor: ZNF544 (zinc finger protein 544)
Species: Homo sapiens
Database: ChEA3 tissue library, ovary
Content: genes co-expressed with the factor in samples of this tissue

Co-expressed genes (300):
RP11-635O16.1 RP5-828K20.1 RP11-277I20.3 AC112198.1 IGBP1P3 RAC1P6 CTD-2057J6.2 CNOT7P2 OR10AB1P RP11-206P5.1 RPL23AP93 ALOX12P1 AC009274.6 UTY ENO1P3 NAT8B RP11-96L14.7 RP11-261C10.8 NOC2LP2 DEFA10P SUGT1P2 DSTNP4 RBM22P1 TNPO1P3 MRPL48P1
IGBP1P5 KRT18P57 ACE3P AC005255.6 LILRB5 RHOT1P1 ENO1P2 SLC6A3 GJD4 COL6A4P2 VN1R1 EIF4A1P8 FOXR2 FSCB OR7E101P SERF1A RFT1 OR51G2 ZNF835 GAPDHP75 FSAF1 RP11-357K9.2 MTCO1P25 RP11-611L7.2 CFL1P2
RPL23AP32 CUZD1 HNRNPA1P68 DUX4L51 CTB-167G5.6 RPL23AP34 CCDC116 RP11-497H16.5 RP11-578O24.2 KIF4B NYX MSNP1 ZNF676 MRLN NPAP1P2 GJD2 SNRPD1 RP1-232L22__B.1 CT45A11P HMGB1P27 SPATA3 RCC2P7 AC074141.1 RP11-700P18.1 SPATA7
PALM2AKAP2 TTC23 BCO2 TERB1 PRAMEF2 FAM90A27P RP11-227D13.2 NCR3 KRT8P12 HMGB3P8 CWH43 ITK QRSL1P3 KDSR MAPK8 SOCS7 CENPIP1 ABCB10P1 TRIM7 FRMPD1 PSAPL1 KYAT3 RPS20P33 AC011242.5 MFAP1
NDUFA5P11 SAYSD1 AC013410.1 NODAL TMEM253 TBX6 OSTCP1 FDPSP8 MTCO1P55 NIM1K FAR2P2 RP11-20L24.1 IL17RD PEX5L POFUT3 ZP4 TRIM5 RP11-234A1.1 PLEKHD1 BPIFA3 AC024560.3 TMEM78 TSPO2 ZNF174 TNPO1P2
NFE2 RP11-175P13.3 CCDC170 EIF4A1P9 FDPSP5 RP11-530N7.2 RP4-775C13.1 PGBD3 VPS33A OR2AT4 DUSP28 SYN3 AGBL2 GRAMD4P7 FDPSP1 FBXW10 CTSW MYOCD HSH2D PCBD2 RP11-562A8.1 RP1-140J1.4 POMZP3 MSANTD2 CTD-2262B20.1
PKMP2 ZNF711 RNF39 AC009060.2 GHDC LETM2 RALGPS1 DHRS1 CEP57L1 TAS2R3 VMAC APOBEC3D PHKB DYNC2LI1 REPS2 HCG27 NUP35 PPP1R14BP2 GGCX LINC03042 CLIC4P1 ZNF385C ZNF549 KLHL2 CT45A2
TMPRSS11BNL SLC47A2 PRR23C ZCCHC18 PRPF39 RP11-793H13.10 CDC73 RP1-164F3.8 LL0XNC01-116E7.1 SLC25A45 RP11-757F18.3 KIR2DL1 ZNF669 TUBB8P7 CFAP69 BRWD1 IFNG CA14 CLEC7A MAN1C1 L3MBTL4 GPR137C ACSBG1 RPS2P52 LYPD5
TAS2R43 ZSCAN12 AF111168.1 FBXL22 FOXD2 PTPN6 CALHM5 DYNAP PCCA ACKR1 FPGT-TNNI3K FNBP4 PHTF1 FBXL2 ZNF773 HEMK1 ARHGAP6 FHIT MTND5P11 RP11-354K4.1 LILRA2 MSS51 CNTNAP3P1 THAP6 ZNF385D
RIBC2 GABRA2 EEF1A1P14 EGFLAM SPARCL1 AC069063.2 SLC4A1 CCDC74BP1 PCDHB1 ZNF683 AL365202.1 COLQ RP11-458D21.5 DGAT2 ZNF70 ZNF85 ALG9 RP11-454F8.2 SEC14L6 TARS3 GU182352.1 LMX1A H3P16 UBXN1 PGAM1P11
WDR19 DNAJC5B HYKK CCDC152 HVCN1 RP11-492I2.1 KCNG4 RP13-130D24.1 AP1S3 FAM216A RP11-44M6.3 TRIM6 CATIP ZNF532 KLF8 CICP27 KRT8P1 GFOD2 RP11-561O4.1 AC111200.2 LGI4 TRGC2 MNS1 CTD-3148I10.9 FAM9C
RPL17P50 IDO2 PLA2G6 RNF138P1 TH C22orf15 CLK3 CCT6A3P LCA5L CIMAP1D PCNX2 RP11-169L17.3 KBTBD4 PDCD6IPP2 FES FBXW12 KCNAB3 ZYG11A RAD51D PABPC1P11 RASGRF1 RP11-568K15.1 PDE6A SLITRK5 CEP41
